determination of heart left/right asymmetry
Homo sapiens, Gene Ontology annotations

Determination of the asymmetric location of the heart with respect to the left and right halves of the organism.

Identifier: GO:0061371
Synonyms: determination of cardiac left/right asymmetry
Parent terms: is a determination of left/right symmetry; part of heart development
Child terms with annotated genes: heart looping (41)
Aspect: biological process
Evidence codes: IBA biological aspect of ancestor; IEA electronic annotation; IMP mutant phenotype; ISS sequence or structural similarity

Genes annotated directly (4):
- CER1 (cerberus 1, DAN family BMP antagonist): involved in, IBA
- MMP21 (matrix metallopeptidase 21): involved in, ISS; IEA
- MEGF8 (multiple EGF like domains 8): involved in, IMP PMID:23063620; IEA
- DAND5 (DAN domain BMP antagonist family member 5): involved in, ISS; IBA; IEA

Further genes annotated to more specific terms (41):
- NDRG4 (NDRG family member 4)
- TGFBR2 (transforming growth factor beta receptor 2)
- SOX18 (SRY-box transcription factor 18)
- TBX20 (T-box transcription factor 20)
- DVL2 (dishevelled segment polarity protein 2)
- GATA4 (GATA binding protein 4)
- CCDC39 (coiled-coil domain 39 molecular ruler complex subunit)
- NPHP3 (nephrocystin 3)
- FOXN4 (forkhead box N4)
- NOTCH2 (notch receptor 2)
- STIL (STIL centriolar assembly protein)
- MEF2C (myocyte enhancer factor 2C)
- FOXH1 (forkhead box H1)
- IHH (Indian hedgehog signaling molecule)
- MKKS (MKKS centrosomal shuttling protein)
- CCDC40 (coiled-coil domain 40 molecular ruler complex subunit)
- ZIC3 (Zic family zinc finger 3)
- DNAAF19 (dynein axonemal assembly factor 19)
- TBX2 (T-box transcription factor 2)
- HAND1 (heart and neural crest derivatives expressed 1)
- PKD2 (polycystin 2, transient receptor potential cation channel)
- MESP1 (mesoderm posterior bHLH transcription factor 1)
- SOX17 (SRY-box transcription factor 17)
- SMO (smoothened, frizzled class receptor)
- ASB2 (ankyrin repeat and SOCS box containing 2)
- NKX2-5 (NK2 homeobox 5)
- DVL1 (dishevelled segment polarity protein 1)
- MICAL2 (microtubule associated monooxygenase, calponin and LIM domain containing 2)
- SETDB2 (SET domain bifurcated histone lysine methyltransferase 2)
- DNAAF1 (dynein axonemal assembly factor 1)
- APLNR (apelin receptor)
- BBS4 (Bardet-Biedl syndrome 4)
- FOLR1 (folate receptor alpha)
- VANGL2 (VANGL planar cell polarity protein 2)
- SRF (serum response factor)
- NOTCH1 (notch receptor 1)
- BBS7 (Bardet-Biedl syndrome 7)
- SHH (sonic hedgehog signaling molecule)
- DLL1 (delta like canonical Notch ligand 1)
- ENG (endoglin)
- BBS5 (Bardet-Biedl syndrome 5)
